Tremor, Rubral
Homo sapiens, DisGeNET, curated associations

UMLS: C0750940
Class: Disease or Syndrome

Associated genes (16):
- ABCB7 (ATP binding cassette subfamily B member 7): score 0.30; CTD; 1 papers
- ARCN1 (archain 1 coat protein complex I subunit delta): score 0.30; CTD; 1 papers
- ATP7A (ATPase copper transporting alpha): score 0.30; CTD; 1 papers
- CACNA1A (calcium voltage-gated channel subunit alpha1 A): score 0.30; CTD; 1 papers
- CACNB4 (calcium voltage-gated channel auxiliary subunit beta 4): score 0.30; CTD; 1 papers
- CP (ceruloplasmin): score 0.30; CTD; 1 papers
- EGR3 (early growth response 3): score 0.30; CTD; 1 papers
- GABRA1 (gamma-aminobutyric acid type A receptor subunit alpha1): score 0.30; CTD; 1 papers
- GABRA4 (gamma-aminobutyric acid type A receptor subunit alpha4): score 0.30; CTD; 1 papers
- NPC1 (NPC intracellular cholesterol transporter 1): score 0.30; CTD; 1 papers
- SCN8A (sodium voltage-gated channel alpha subunit 8): score 0.30; CTD; 1 papers
- SLC2A1 (solute carrier family 2 member 1): score 0.30; CTD; 1 papers
- SOX2 (SRY-box transcription factor 2): score 0.30; CTD; 1 papers
- CACNA2D2 (calcium voltage-gated channel auxiliary subunit alpha2delta 2): score 0.30; CTD; 1 papers
- UROC1 (urocanate hydratase 1): score 0.30; CTD; 1 papers
- HCN1 (hyperpolarization activated cyclic nucleotide gated potassium channel 1): score 0.30; CTD; 1 papers
